GO0032872 regulation of stress activated mapk cascade
Homo sapiens, miEAA, miRWalk GO mature

microRNAs (35):
hsa-let-7b-5p, hsa-miR-100-5p, hsa-miR-101-3p, hsa-miR-1225-3p, hsa-miR-124-3p, hsa-miR-128-3p, hsa-miR-133a-3p, hsa-miR-15b-5p, hsa-miR-17-5p, hsa-miR-181a-5p, hsa-miR-18a-3p, hsa-miR-199a-3p, hsa-miR-23b-3p, hsa-miR-26b-5p, hsa-miR-28-5p, hsa-miR-30a-5p, hsa-miR-30c-5p, hsa-miR-320a-3p, hsa-miR-320b, hsa-miR-335-5p, hsa-miR-34a-5p, hsa-miR-375-3p, hsa-miR-423-3p, hsa-miR-424-5p, hsa-miR-483-5p,
hsa-miR-484, hsa-miR-497-5p, hsa-miR-513a-3p, hsa-miR-615-3p, hsa-miR-7-5p, hsa-miR-766-3p, hsa-miR-769-5p, hsa-miR-92a-3p, hsa-miR-92b-3p, hsa-miR-93-3p
